response to endoplasmic reticulum stress
Rattus norvegicus, Gene Ontology annotations

Any process that results in a change in state or activity of a cell (in terms of movement, secretion, enzyme production, gene expression, etc.) as a result of a stress acting at the endoplasmic reticulum. ER stress usually results from the accumulation of unfolded or misfolded proteins in the ER lumen.

Identifier: GO:0034976
Synonyms: cellular response to endoplasmic reticulum stress; ER stress response; response to ER stress
Parent terms: is a cellular response to stress
Child terms with annotated genes: ER overload response (14); endoplasmic reticulum unfolded protein response (67); regulation of translation in response to endoplasmic reticulum stress (10); ERAD pathway (89); endoplasmic reticulum stress-induced pre-emptive quality control (2); intrinsic apoptotic signaling pathway in response to endoplasmic reticulum stress (37); response to manganese-induced endoplasmic reticulum stress (3)
Aspect: biological process
Evidence codes: IBA biological aspect of ancestor; IDA direct assay; IEA electronic annotation; IEP expression pattern; IMP mutant phenotype; ISO sequence orthology; ISS sequence or structural similarity; NAS non-traceable author statement

Genes annotated directly (35):
- Uba5 (ubiquitin-like modifier activating enzyme 5): acts upstream of or within, ISO | involved in, ISS; ISO
- Creb3l1 (cAMP responsive element binding protein 3-like 1): involved in, IMP PMID:15665855; IEA
- P4hb (prolyl 4-hydroxylase subunit beta): involved in, IBA; IEA; ISO
- Creb3l2 (cAMP responsive element binding protein 3-like 2): involved in, IEP PMID:19666046; ISS; IEA; ISO
- Ppp1r15a (protein phosphatase 1, regulatory subunit 15A): involved in, IEP PMID:11389688; IBA; ISO
- Casp12 (caspase 12): involved in, IEP PMID:16979584; IEA
- Eef2 (eukaryotic translation elongation factor 2): involved in, IEP PMID:18188169
- Bcl2l1 (Bcl2-like 1): involved in, IEP PMID:20798690
- Ddit3 (DNA-damage inducible transcript 3): involved in, IDA PMID:8657121; ISS; ISO
- Abl1 (ABL proto-oncogene 1, non-receptor tyrosine kinase): involved in, IDA PMID:11509666
- Ufl1 (Ufm1-specific ligase 1): acts upstream of or within, ISO | involved in, ISS; IBA; ISO
- Elavl4 (ELAV like RNA binding protein 4): involved in, IEP PMID:23711134
- Pla2g6 (phospholipase A2 group VI): involved in, IDA PMID:20732873
- Hnrnpa1 (heterogeneous nuclear ribonucleoprotein A1): involved in, IEP PMID:23106379
- Thbs4 (thrombospondin 4): involved in, ISS; IBA; ISO
- Ern2 (endoplasmic reticulum to nucleus signaling 2): acts upstream of or within, ISO | involved in, IEA; ISO
- Hspa5 (heat shock protein family A (Hsp70) member 5): acts upstream of or within, IDA PMID:23444373 | involved in, IEP PMID:22189689; IEA
- Tardbp (TAR DNA binding protein): involved in, IEP PMID:21608013
- Ufc1 (ubiquitin-fold modifier conjugating enzyme 1): acts upstream of or within, ISO | involved in, ISS; IBA; ISO
- Aff4 (ALF transcription elongation factor 4): involved in, IEP PMID:31466050
- Bcl2l11 (Bcl2-like 11): involved in, IBA; ISO
- Map3k5 (mitogen-activated protein kinase kinase kinase 5): involved in, IEP PMID:12050113; ISO
- Fis1 (fission, mitochondrial 1): involved in, IMP PMID:17443673
- Prkn (parkin RBR E3 ubiquitin protein ligase): involved in, IEP PMID:12415119; IEA; ISO
- Ppp1r15b (protein phosphatase 1, regulatory subunit 15B): acts upstream of or within, ISO | involved in, IBA
- Rnf183 (ring finger protein 183): involved in, IBA; ISO
- Tmem259 (transmembrane protein 259): involved in, IBA; IEA; ISO
- Mir200c (microRNA 200c): involved in, IDA (occurs in neuron; part of response to amyloid-beta) PMID:28008308
- Erp29 (endoplasmic reticulum protein 29): involved in, NAS PMID:9714535
- AABR07001519.1: involved in, IEA
- Sdf2l1 (stromal cell-derived factor 2-like 1): acts upstream of or within, IDA PMID:23444373
- Ufm1 (ubiquitin-fold modifier 1): involved in, ISS; IBA; IEA
- Dnm1l (dynamin 1-like): involved in, IMP PMID:17443673
- AABR07005775.1: involved in, IEA
- Prnp (prion protein): involved in, IMP PMID:39745013

Genes annotated directly: involved in, ISO (25):
Atf6, Atp2a1, Bcap31, Creb3l3, Crebrf, Dnajc10, Dnajc3, Eif2ak4, Erp44, Gsk3b, Hyou1, Jun, LOC100363472, Marcks, Nod2, Nrbf2, Nrbf2l1, Rasgrf1, Rasgrf2, Scamp5, Sgf29, Thbs1, Tmbim6, Ubqln1, Xbp1

Genes annotated directly: involved in, ISS; ISO (11):
Alox15 Bbc3 Cdk5rap3 Cftr Dnajb9 Ficd Gorasp2 Niban1 Pik3r1 Pik3r2 Usp19

Genes annotated directly: involved in, IEA; ISO (16):
- Ptpn1 (protein tyrosine phosphatase, non-receptor type 1)
- Sec16a (SEC16 homolog A, endoplasmic reticulum export factor)
- Qrich1 (glutamine-rich 1)
- Ern1 (endoplasmic reticulum to nucleus signaling 1)
- Atf3 (activating transcription factor 3)
- Atf6b (activating transcription factor 6 beta)
- Os9 (OS9, endoplasmic reticulum lectin)
- Ddrgk1 (DDRGK domain containing 1)
- Nfe2l2 (NFE2 like bZIP transcription factor 2)
- Nck1 (NCK adaptor protein 1)
- Nod1 (nucleotide-binding oligomerization domain containing 1)
- Tmtc3 (transmembrane O-mannosyltransferase targeting cadherins 3)
- Tmx1 (thioredoxin-related transmembrane protein 1)
- Mbtps2 (membrane-bound transcription factor peptidase, site 2)
- Nck2 (NCK adaptor protein 2)
- Wfs1 (wolframin ER transmembrane glycoprotein)

Genes annotated directly: acts upstream of or within, ISO (19):
Anks4b, Bbs1, Bbs10, Cep290, Cert1, Herpud1, Jagn1, Kcnj8, Nfe2l1, Nhlrc1, Pmp22, Ppp2cb, Sel1l, Selenon, Srpx, Stc2, Tmem258, Ube4b, Umod

Genes annotated directly: involved in, IBA (9):
- Tmem258l2 (transmembrane protein 258 like 2)
- Pdia2 (protein disulfide isomerase family A, member 2)
- Erp27 (endoplasmic reticulum protein 27)
- Tmem258b (transmembrane protein 258 B)
- Pdia3 (protein disulfide isomerase family A, member 3)
- Pdia4 (protein disulfide isomerase family A, member 4)
- Pdia6 (protein disulfide isomerase family A, member 6)
- Tmem258l5 (transmembrane protein 258 like 5)
- Tmem258l3 (transmembrane protein 258 like 3)

Genes annotated directly: involved in, ISS; IEA; ISO (8):
- Eif2b5 (eukaryotic translation initiation factor 2B subunit epsilon)
- Trib3 (tribbles pseudokinase 3)
- Eif2ak3 (eukaryotic translation initiation factor 2 alpha kinase 3)
- Eif2s1 (eukaryotic translation initiation factor 2 subunit alpha)
- Tmem33 (transmembrane protein 33)
- Ero1a (endoplasmic reticulum oxidoreductase 1 alpha)
- Cebpb (CCAAT/enhancer binding protein beta)
- Atf4 (activating transcription factor 4)

Shown not to apply (2):
Agr2 Creb3

Further genes annotated to more specific terms (131):
AABR07002848.1, Aatf, Afg2b, Agr2, Aifm1, Amfr, Ankzf1, Apaf1, Asb11, Asb9, Atg10, Atp2a3, Aup1, Bag6, Bak1, Bax, Bcap29, Bcl2, Bhlha15, Bid, Brsk2, Calr, Calr3, Canx, Casp4,
Ccdc47, Ccnd1, Chac1, Clgn, Creb3, Dab2ip, Ddx3x, Derl1, Derl2, Derl3, Dnajb12, Dnajb2, Ecpas, Edem1, Edem2, Edem3, Eif2ak2, Eif4g1, Erlec1, Erlin1, Erlin2, Ermp1, Ero1b, Faf1, Faf2,
Fbxo17, Fbxo2, Fbxo27, Fbxo44, Fbxo6, Fgf21, Foxred2, Get4, Herpud2, Hm13, Hsp90b1, Hspa1a, Hspa1b, Ifnb1, Ifng, Ins2, Itpr1, Jkamp, Jkampl, Man1a1, Man1a2, Man1b1, Map3k20, Nccrp1, Nploc4,
Parp16, Parp6, Parp8, Pias2, Pmaip1, Pml, Rcn3, Rhbdd1, Rnf103, Rnf121, Rnf139, Rnf185, Rnf186, Rnf5, Rnf7, Rpap2, Rtcb, Sec61b, Sel1l2, Selenok, Selenos, Serp1, Sesn2, Sgta, Sirt1,
Stat3, Stt3b, Stub1, Syvn1, Tbl2, Tmco1, Tmed2, Tmem117, Tmem129, Tmem67, Tmtc4, Tmub1, Tmub2, Tor1a, Tp53, Trim13, Trim25, Ube2g2, Ube2j1, Ube2j2, Ube4a, Ubqln2, Ubxn10, Ubxn4, Ubxn6,
Ubxn8, Ufd1, Vapb, Vcp, Yod1, Zbtb8os
